Organism: Homo sapiens
Source: MSigDB 2026.2.Hs, GO cellular component

Members (169):
AP2B1, AP2M1, APC, APC2, ARAP1, ARHGEF25, ARHGEF40, ATG13, ATG14, ATM, ATP6V1B1, ATP6V1B2, ATP6V1C1, ATP6V1D, ATP6V1G1, ATP6V1G2, ATP6V1H, BECN1, BECN2, BIN1, BTBD8, C1QA, C1QB, C1QC, CARMIL2,
CDH1, CDH10, CDH11, CDH12, CDH13, CDH15, CDH17, CDH18, CDH19, CDH2, CDH20, CDH22, CDH23, CDH24, CDH26, CDH3, CDH4, CDH5, CDH6, CDH7, CDH8, CDH9, CDHR3, CNKSR2, CNR2,
CNTFR, COQ2, COQ3, COQ4, COQ5, COQ6, COQ7, COQ8A, CRKL, CTNNA1, CTNNA2, CTNNB1, CTNND1, CUBN, DCD, DCHS1, DNAJC6, DOC2A, EMC2, FARP1, FGF22, FOLR3, GFRA1, GFRA2, GFRA3,
GML, GNA11, GNA12, GNA13, GNA14, GNA15, GNAI1, GNAI2, GNAI3, GNAL, GNAO1, GNAQ, GNAS, GNAT1, GNAT2, GNAT3, GNAZ, GNB1, GNB2, GNB3, GNB4, GNB5, GNG10, GNG11, GNG12,
GNG13, GNG14, GNG2, GNG3, GNG4, GNG5, GNG5B, GNG7, GNG8, GNGT1, GNGT2, GPR88, GRIPAP1, GTPBP6, GTPBP8, IRAK4, JAK1, JAK2, JAK3, JUP, KALRN, KIAA1755, MCF2L, MTG2, MYD88,
NMNAT2, NOD2, NRBF2, PCSK9, PDE4A, PICALM, PIK3C3, PIK3CA, PIK3CB, PIK3CD, PIK3CG, PIK3R1, PIK3R2, PIK3R3, PIK3R4, PIK3R5, PIK3R6, PLAUR, PLEKHA4, PLEKHG4, PLEKHG4B, PPP1R9B, PPP3CA, PRNP, RB1CC1,
RNF10, RPH3A, RYR2, SARM1, SNAP91, SNX10, SYN3, TGM3, TIRAP, TOLLIP, TRAF3IP2, TRAF6, TRIO, TYK2, ULK1, UMOD, UVRAG, VWC2, ZFYVE1

Gene list: GOCC_EXTRINSIC_COMPONENT_OF_MEMBRANE
extrinsic component of membrane
Exact source: GO:0019898
